Gene list: Gram-Negative Bacterial Infections
Species: Homo sapiens
Database: Harmonizome dataset HuGE Navigator Gene-Phenotype Associations
Set type: phenotype
Association: gene-phenotype associations by automated GWAS curation
Measurement: genetic association by text-mining

Genes (20):
BPI CD14 CHIT1 CXCL8 FCGR2A IL12RB2 IL1B IL6 IRAK1 LBP MBL2 MIF MPO PLAU SERPINE1 TAS2R3 TLR2 TLR4 TLR5 TNF
